CODEINE ANHYDROUS
Homo sapiens, DGIdb

Targets (11):
- ABCB1 (ATP binding cassette subfamily B member 1): DTC
- AR (androgen receptor): DTC
- COMT (catechol-O-methyltransferase): PharmGKB
- CYP1B1 (cytochrome P450 family 1 subfamily B member 1): PharmGKB
- CYP2D6 (cytochrome P450 family 2 subfamily D member 6 (gene/pseudogene)): FDA
- CYP3A4 (cytochrome P450 family 3 subfamily A member 4): PharmGKB
- OPRD1 (opioid receptor delta 1): agonist; ChEMBL, TEND, TTD, TdgClinicalTrial
- OPRK1 (opioid receptor kappa 1): agonist; ChEMBL, TEND, TdgClinicalTrial
- OPRM1 (opioid receptor mu 1): agonist; ChEMBL, GuideToPharmacology, TEND, TdgClinicalTrial
- SEPTIN3 (septin 3): PharmGKB
- WBP2NL (WBP2 N-terminal like): PharmGKB
